Set: PMC2896697-425939.f1.xls-DOWN-hsa-mir-26a
Species: Homo sapiens
Database: Enrichr library Rummagene signatures
Study: PMC2896697
Set type: gene sets mined from supplementary tables of open-access papers
Resource: https://rummagene.com/

Labelled down (638):
ABCA1, ABCC4, ABHD2, ABL2, ABR, ACAP2, ACBD5, ACER3, ACSL3, ACVR1C, ACVR2B, ADAM12, ADAM19, ADAM9, ADAMTS18, ADAMTS19, ADAMTS6, ADGRL1, ADM, AGPAT5, AKAP7, AKIRIN1, ALDH5A1, ALS2, AMMECR1,
AMOT, ANKIB1, ANKRD11, ANKRD50, ANKRD52, ANKS1A, ANKS1B, AP1S3, ARB2A, ARHGAP21, ARHGAP26, ARHGEF12, ARHGEF26, ARID2, ARID3A, ARL4C, ARL5B, ARL6IP6, ARMCX2, ARPP19, ARPP21, ASPN, ATAD2B, ATF2, ATOSB,
ATP10A, ATP11C, ATP1A2, ATP9A, ATPAF1, B3GNT5, B4GALT1, B4GALT4, BAK1, BAZ2B, BCCIP, BCL11A, BCL7B, BCR, BHLHE22, BHLHE40, BICD2, BICRAL, BID, BLOC1S2, BOD1, BOD1L2, BRWD1, BTBD7, C2CD2L,
C2CD5, CACNA1C, CAMSAP1, CARMIL1, CASZ1, CCDC6, CCN2, CCND2, CCNJ, CCNJL, CCNL2, CCSER2, CD200, CDC6, CDH11, CDH4, CDK13, CDK5R1, CDK6, CDK8, CDKN1C, CDR2L, CEBPG, CELF2, CELSR1,
CEMIP2, CEP350, CEP68, CHAC1, CHAF1A, CHD1, CHD5, CHFR, CHIC1, CHORDC1, CHST3, CHSY1, CILP, CIPC, CLASP2, CMTM4, CNR1, COL10A1, COL19A1, COL1A2, COL22A1, COL5A1, COMMD8, COPS2, COPS6,
COPS7B, COX5A, CPEB2, CPEB3, CPEB4, CPED1, CPM, CPSF2, CREBBP, CREBL2, CREBRF, CREBZF, CSNK1G1, CTDSP2, CTNNBIP1, CTNND2, CTTNBP2NL, CXADR, CYRIB, DAPK1, DCAF7, DCBLD2, DCDC2, DDX17, DDX3X,
DDX52, DENND10, DENND10P1, DEPDC1, DEPDC1B, DLG4, DLG5, DMD, DMRT3, DMXL1, DNA2, DNAJA2, DNAJB5, DNAJC21, DNMT3B, DOCK4, DRAM1, DUSP5, DYRK1A, E2F7, EAF1, EDEM3, EDRF1, EFCAB14, EHD1,
EIF2S1, EIF4G2, EIF5, ELAVL2, ENC1, ENPEP, EP400, EPC2, EPHA2, EPHA7, EPS15, ERC2, ERLIN1, ERMP1, ERO1B, ERP44, ESR1, ETNK1, EZH2, FA2H, FAM8A1, FBXL19, FBXO11, FBXO28, FBXW2,
FGD1, FGF18, FHIP1A, FLVCR1, FNIP1, FOXJ3, FRAT2, FRMD4B, G3BP2, GABRB3, GALNT10, GALNT7, GATA4, GGA3, GMDS, GMFB, GNPNAT1, GOLGA3, GPC4, GPR52, GRAMD1C, GRB10, GREB1, GRHL3, GRSF1,
GTF3C2, HAO1, HAS3, HECTD3, HECTD4, HELZ, HEPHL1, HIPK1, HIPK2, HMGA1, HMGA2, HMGB3, HNF1B, HOMER1, HOXA5, HOXA9, HOXC9, HOXD13, HPGD, HS2ST1, HS6ST1, HSDL2, HSPA13, HSPA8, ICE1,
IGF1, INHBB, INTS2, IPPK, ITGA5, ITGB8, ITPR1, ITPRIP, JAG1, JAKMIP2, JARID2, KBTBD8, KCMF1, KCNE4, KCNH7, KCNJ2, KCNK1, KCNQ4, KCTD16, KDM6A, KIAA1549L, KIF21B, KLF4, KLHL18, KLHL24,
KLHL42, KMT2C, KMT5A, KMT5C, KPNA2, KPNA6, KY, LARP1, LARP4B, LEF1, LHFPL4, LIF, LIFR, LINGO1, LLPH, LNX2, LOXL2, LRRC2, LRRTM4, LSM11, LSM12, MAB21L1, MAEA, MAN1A2, MAN2A1,
MAP1A, MAP1B, MAP2, MAP3K2, MAP3K7, MAP7, MAP9, MAPK6, MARK1, MAT2A, MCC, MED13L, MEGF11, MEGF9, METAP2, MEX3B, MFAP3L, MFHAS1, MGAT4A, MIB1, MICAL3, MIER3, MKNK2, MLEC, MMP14,
MMP16, MNX1, MRAS, MREG, MSMO1, MTDH, MTFMT, MTM1, MTMR1, MTPN, MTX2, MXI1, MYH10, MYLK3, MYO5B, NAA15, NAB1, NABP1, NAGPA, NAMPT, NAP1L5, NAV1, NCEH1, NCOA4, NEK6,
NEMP1, NFE2L3, NHS, NID1, NIPA1, NIPBL, NLK, NRIP1, NSF, NUAK2, NUDT10, NUDT11, NUP153, NUP210, NUP50, NUS1, NXPE3, OAF, OSBPL11, OSBPL2, OTUD4, PAG1, PAK2, PAN3, PATL1,
PAWR, PCDH18, PCDH9, PCNX1, PDCD10, PDE4B, PDE4D, PDGFRA, PDHX, PDIK1L, PECAM1, PEDS1, PEDS1-UBE2V1, PELI2, PFDN4, PFKFB3, PGM2L1, PGR, PGRMC2, PHAF1, PHF20, PHF20L1, PHF21A, PHF6, PHLDB2,
PIK3C2A, PIK3R3, PIM1, PITPNC1, PJA2, PLCB1, PLEKHG1, PLEKHH1, PLOD2, PLXNA2, PMAIP1, POLR3G, POM121, POM121B, POM121C, PON1, PPM1B, PPM1H, PPP1R15B, PPP1R3D, PPP2R3A, PPP2R5A, PPP3CB, PPP3R1, PPP4R1,
PRELP, PRKAA2, PRKAG2, PRKCD, PRKCQ, PRSS35, PSD3, PTEN, PTER, PTGS2, PTP4A1, PTPN13, PTPRD, PURA, PWWP2A, PWWP3B, RAB21, RAB31, RAB3IP, RANBP10, RANBP9, RAP2C, RASGEF1A, RB1, RBM12B,
RBM24, RBM46, RBM47, RCBTB1, RCN1, RCN2, RCOR1, RDH14, REEP3, REEP4, RELCH, RELL1, RESF1, RGS4, RHOU, RIMKLA, RIPPLY3, RLF, RNF141, RNF6, RP2, RPS6KA2, RPS6KA6, RTF1, RTN1,
RUFY2, RUFY3, SACS, SALL1, SAMD12, SCAMP1, SCML4, SEMA6D, SENP5, SERBP1, SERP1, SFXN1, SH2D5, SH3D19, SH3PXD2A, SHC4, SHTN1, SIRAL1, SIRAL2, SLC12A2, SLC16A6, SLC19A2, SLC1A1, SLC24A4, SLC25A16,
SLC25A20, SLC25A37, SLC26A4, SLC26A9, SLC2A13, SLC2A14, SLC2A3, SLC35A3, SLC38A1, SLC38A2, SLC4A4, SLC6A6, SLC71A1, SLC7A11, SLC7A6, SLC9A2, SMAD1, SMAD4, SNN, SOCS6, SOX17, SPOCK2, SRCAP, SRGAP1, SRP19,
SSH2, SSX2IP, ST8SIA4, STAC2, STK39, STK4, STRADB, STRBP, STYX, SULF1, SYT10, TAB3, TAF9B, TANC2, TANK, TASOR, TBC1D12, TBC1D13, TBC1D15, TBC1D4, TENT2, TENT5C, TET1, TET3, TFAP2A,
TFAP2C, TFAP2E, THAP2, THRAP3, TIMCC, TLK2, TMCC1, TMEM184B, TMEM200B, TMEM248, TMEM68, TMEM86A, TMTC3, TNKS2, TNPO1, TNRC6A, TNRC6B, TOB1, TP53INP1, TP53INP2, TPPP, TRAM1, TRIB2, TRPC3, TRPC6,
TRPM6, TRPS1, TSLIG3A, TSLIG3B, TSPYL4, TTC13, TTPAL, TWF1, UBE2D1, UBE2E2, UBE2G1, UBE2J1, UBE3A, UBE4B, UBR1, UBR3, UBTD2, UBTF, ULK1, ULK2, USF3, USP15, USP25, USP3, USP53,
USP9X, VANGL2, VGLL4, WAPL, WDR33, WIPF2, WNK1, WNK3, WNT5A, XKRX, YPEL1, YTHDF3, YWHAE, ZBTB18, ZBTB38, ZC3H7B, ZCCHC24, ZDHHC18, ZDHHC6, ZFC3H1, ZFHX3, ZFHX4, ZFX, ZIC5, ZKSCAN8,
ZNF106, ZNF148, ZNF217, ZNF275, ZNF385B, ZNF410, ZNF462, ZNF516, ZNF608, ZNF655, ZNF697, ZNRF3, ZSWIM5
